Organism: Mus musculus
Source: MSigDB 2026.2.Mm, Mammalian Phenotype Ontology

Members (19):
Arv1 Avpr1a Braf Ccm2 Csk Dll4 Erbb2 Erbb3 Fendrr Hand2 Lama4 Mapk14 Nkx2-5 Nrg1 Pkp2 Samd1 Slc8a1 Smad6 Tfpi

Gene set: MP_POOR_CIRCULATION
insufficient movement of blood throughout the body, often manifesting in cold and/or pale skin
Exact source: MP:0001633
